GO term: trans-Golgi network transport vesicle
Species: Arabidopsis thaliana
Database: Gene Ontology annotations
Description: A vesicle that mediates transport between the trans-Golgi network and other parts of the cell.
Identifier: GO:0030140
Synonyms: TGN transport vesicle; trans-Golgi network constitutive secretory pathway transport vesicle
Parent terms: is a Golgi-associated vesicle; is a transport vesicle; is a clathrin-coated vesicle
Child terms with annotated genes: trans-Golgi network transport vesicle membrane (15)
Aspect: cellular component
Evidence codes: IDA direct assay; IEA electronic annotation; TAS traceable author statement

Genes annotated directly (7):
- SYP42 (syntaxin of plants 42): located in, TAS PMID:11115874
- AT3G56930 (DHHC-type zinc finger family protein): located in, IDA PMID:28107768
- VAM3 (Syntaxin/t-SNARE family protein): located in, TAS PMID:11115874; IEA
- SYP21 (syntaxin of plants 21): located in, TAS PMID:11115874; IDA PMID:9144962; IEA
- SGR4 (Vesicle transport v-SNARE family protein): located in, IDA PMID:11826297
- SFC (ARF GTPase-activating protein): located in, IDA PMID:15743878; IDA PMID:19363154
- SYP41 (syntaxin of plants 41): located in, TAS PMID:11115874

Further genes annotated to more specific terms (15):
AP19, AT1G10730, AT1G60070, AT2G20760, AT3G08530, AT3G11130, AT3G51890, AT4G11380, AT4G23460, AT4G35410, CLC2, EDR1, GAMMA-ADAPTIN 1, HAP13, VHA-A1
